PMC4219345-1471-2121-14-52-S5.xlsx-Sheet1-Transcript Bound To BORIS In 6dN And Up-Regulated During Differentiation
Homo sapiens, Enrichr library Rummagene signatures

Study: PMC4219345
Set type: gene sets mined from supplementary tables of open-access papers
Resource: https://rummagene.com/

Labelled up (25):
AAK1, ATG13, BAIAP2, BICD1, CNTNAP4, CRACD, ERCC5, HSPBP1, KLC1, LRP6, MBD1, MBD5, NAPA, NKAIN4, NR2F2, NSUN6, POU2F2, SOX11, SOX4, SYT11, TENM2, UNC13A, UNC13C, WNT5A, ZNF784
